Organism: Rattus norvegicus
Source: Gene Ontology annotations
Aspect: biological process
Evidence codes: IDA direct assay; IEA electronic annotation; IPI physical interaction; ISO sequence orthology; ISS sequence or structural similarity

Genes annotated directly (7):
- Tmem120a (transmembrane protein 120A): involved in, ISS; ISO
- Sgta (small glutamine rich tetratricopeptide repeat co-chaperone alpha): involved in, IDA PMID:12878599; IEA
- Mat2a (methionine adenosyltransferase 2A): involved in, ISS; ISO
- Syt1 (synaptotagmin 1): involved in, IPI with Syt3 (occurs in brain) PMID:9830048; IPI with Syt4 (occurs in brain) PMID:9830048
- Kcnc2 (potassium voltage-gated channel subfamily C member 2): involved in, IDA PMID:10482766
- Sgtb (small glutamine rich tetratricopeptide repeat co-chaperone beta): involved in, IDA PMID:12878599; IEA
- Zfp746 (zinc finger protein 746): involved in, ISO

Genes annotated directly: acts upstream of or within, ISO (6):
- Arhgap27 (Rho GTPase activating protein 27)
- Cd2ap (CD2-associated protein)
- Rom1 (retinal outer segment membrane protein 1)
- Ugt1a1 (UDP glucuronosyltransferase family 1 member A1)
- Mcur1 (mitochondrial calcium uniporter regulator 1)
- Prph2 (peripherin 2)

Genes annotated directly: involved in, IEA; ISO (4):
Calhm1 Calhm3 Tmem120b Zfp777

Further genes annotated to more specific terms (16):
Cbr4, Col1a2, Cpsf6, Cpsf7, Farsa, Farsb, Gria3, Grin1, Grin2b, Hsd17b8, Krt1, Krt10, Nudt21, Pkd1, Rrm1, Rrm2

GO term: protein heterooligomerization
The process of creating protein oligomers, compounds composed of a small number, usually between three and ten, of component monomers that are not all identical. Oligomers may be formed by the polymerization of a number of monomers or the depolymerization of a large protein polymer.
Identifier: GO:0051291
Synonyms: protein heterooligomer assembly; protein heterooligomer biosynthesis; protein heterooligomer biosynthetic process; protein heterooligomer formation
Parent terms: is a protein complex oligomerization
Child terms with annotated genes: protein heterotetramerization (15); protein heterotrimerization (1)
